GO term: mesenchymal cell apoptotic process
Species: Homo sapiens
Database: Gene Ontology annotations
Description: Any apoptotic process in a mesenchymal cell. A mesenchymal cell is a loosely associated cell that is part of the connective tissue in an organism. Mesenchymal cells give rise to more mature connective tissue cell types.
Identifier: GO:0097152
Parent terms: is a apoptotic process
Aspect: biological process
Evidence codes: IEA electronic annotation; ISS sequence or structural similarity

Genes annotated directly (2):
- TBX1 (T-box transcription factor 1): involved in, ISS
- EDNRA (endothelin receptor type A): involved in, IEA
